Organism: Rattus norvegicus
Source: Alliance of Genome Resources disease annotations
Evidence codes: IEA electronic annotation

Associated genes (1):
- Klf1 (KLF transcription factor 1): implicated via orthology, IEA based on KLF1 (Hsa)

Disease: congenital dyserythropoietic anemia type IVa
A congenital dyserythropoietic anemia characterized by ineffective erythropoiesis and hemolysis resulting in anemia and abnormal erythroblast morphology that has material basis in heterozygous mutation in the KLF1 gene on chromosome 19p13.13.
Identifier: DOID:0111400
Synonyms: ANEMIA, CONGENITAL, WITH HEREDITARY PERSISTENCE OF FETAL AND EMBRYONIC HEMOGLOBIN; CDA due to KLF1 mutation; CDAN4A; CDA, type IVa; congenital dyserythropoietic anaemia due to KLF1 mutation; congenital dyserythropoietic anemia due to KLF1 mutation
Parent terms: is a autosomal dominant disease; is a congenital dyserythropoietic anemia
